Organism: Bos taurus
Source: Gene Ontology annotations
Aspect: molecular function
Evidence codes: IEA electronic annotation

Genes annotated directly (1):
- RNGTT: enables, IEA

Further genes annotated to more specific terms (1):
THG1L

GO term: RNA guanylyltransferase activity
Catalysis of the posttranscriptional addition of a guanyl residue to the 5' end of an RNA molecule.
Identifier: GO:0008192
Parent terms: is a guanylyltransferase activity; is a catalytic activity, acting on RNA
Child terms with annotated genes: mRNA guanylyltransferase activity (1); tRNA guanylyltransferase activity (1)
